# abnormal response to stress-induced hyperthermia

Organism: Mus musculus (genes given as human orthologs)
Source: Harmonizome dataset MPO Gene-Phenotype Associations
Set type: phenotype
Association: gene-phenotype associations from phenotyping studies of knockout mice
Measurement: association by various assays depending on phenotype

any anomaly in the expected increase in core body termperature in response to stress or anticipatory anxiety (Mammalian Phenotype Ontology, MP_0010165)

Genes (11):
B4GALT5, CBX7, DLG4, DRD1, DRD2, GTF2IRD1, MCHR1, SESN3, SETD1A, SOCS7, ULK2

Link: http://www.informatics.jax.org/searches/Phat.cgi?id=MP:0010165
